# positive regulation of intracellular protein transport

Organism: Arabidopsis thaliana
Source: Gene Ontology annotations
Aspect: biological process
Evidence codes: IMP mutant phenotype

Any process that activates or increases the frequency, rate or extent of the directed movement of proteins within cells.

Genes annotated directly (1):
- AMSH3 (associated molecule with the SH3 domain of STAM 3): involved in, IMP PMID:20543027

Further genes annotated to more specific terms (1):
BIN2

Identifier: GO:0090316
Parent terms: is a positive regulation of intracellular transport; is a regulation of intracellular protein transport; is a positive regulation of protein transport
Regulates: positively regulates intracellular protein transport
Child terms with annotated genes: positive regulation of protein export from nucleus (1)
